Set: PMC5316868 F2
Species: Homo sapiens
Database: Enrichr library PFOCR Pathways 2023
Study: PMC5316868
Set type: genes read from a pathway figure of a published paper
Resource: https://pfocr.wikipathways.org/

Genes (104):
- GPR37 (G protein-coupled receptor 37)
- AKT1 (AKT serine/threonine kinase 1)
- MAPK4 (mitogen-activated protein kinase 4)
- GPR27 (G protein-coupled receptor 27)
- NTRK1 (neurotrophic receptor tyrosine kinase 1)
- MAPK6 (mitogen-activated protein kinase 6)
- FGFR3 (fibroblast growth factor receptor 3)
- NRAS (NRAS proto-oncogene, GTPase)
- GPR137C (G protein-coupled receptor 137C)
- MERTK (MER proto-oncogene, tyrosine kinase)
- MAP3K4 (mitogen-activated protein kinase kinase kinase 4)
- MAP2 (microtubule associated protein 2)
- GPR4 (G protein-coupled receptor 4)
- MAP2K1 (mitogen-activated protein kinase kinase 1)
- MAP6 (microtubule associated protein 6)
- PAK1 (p21 (RAC1) activated kinase 1)
- GRB2 (growth factor receptor bound protein 2)
- EPHA2 (EPH receptor A2)
- GPR162 (G protein-coupled receptor 162)
- EPHA3 (EPH receptor A3)
- PIK3CD (phosphatidylinositol-4,5-bisphosphate 3-kinase catalytic subunit delta)
- MAPK15 (mitogen-activated protein kinase 15)
- GPR155 (G protein-coupled receptor 155)
- KDR (kinase insert domain receptor)
- RET (ret proto-oncogene)
- EPHB6 (EPH receptor B6)
- TEK (TEK receptor tyrosine kinase)
- GPR180 (G protein-coupled receptor 180)
- MAPK9 (mitogen-activated protein kinase 9)
- GPR50 (G protein-coupled receptor 50)
- NTRK3 (neurotrophic receptor tyrosine kinase 3)
- MAP3K7 (mitogen-activated protein kinase kinase kinase 7)
- GPR156 (G protein-coupled receptor 156)
- RYK (receptor like tyrosine kinase)
- GPR153 (G protein-coupled receptor 153)
- NTRK2 (neurotrophic receptor tyrosine kinase 2)
- ERBB3 (erb-b2 receptor tyrosine kinase 3)
- ADCY1 (adenylate cyclase 1)
- CALM3 (calmodulin 3)
- EPHB3 (EPH receptor B3)
- PAK3 (p21 (RAC1) activated kinase 3)
- GPR173 (G protein-coupled receptor 173)
- SOS2 (SOS Ras/Rho guanine nucleotide exchange factor 2)
- MAP3K10 (mitogen-activated protein kinase kinase kinase 10)
- GPR63 (G protein-coupled receptor 63)
- EPHA7 (EPH receptor A7)
- BRAF (B-Raf proto-oncogene, serine/threonine kinase)
- GPR137 (G protein-coupled receptor 137)
- PRKCZ (protein kinase C zeta)
- GPR19 (G protein-coupled receptor 19)
- MAPK12 (mitogen-activated protein kinase 12)
- MAPK10 (mitogen-activated protein kinase 10)
- PIK3R2 (phosphoinositide-3-kinase regulatory subunit 2)
- MAPK7 (mitogen-activated protein kinase 7)
- ROR1 (ROR family WNT receptor 1)
- ARAF (A-Raf proto-oncogene, serine/threonine kinase)
- MAPK14 (mitogen-activated protein kinase 14)
- EPHB1 (EPH receptor B1)
- EPHB2 (EPH receptor B2)
- PAK2 (p21 (RAC1) activated kinase 2)
- ERBB2 (erb-b2 receptor tyrosine kinase 2)
- AKT2 (AKT serine/threonine kinase 2)
- AXL (AXL receptor tyrosine kinase)
- MAPK13 (mitogen-activated protein kinase 13)
- HRAS (HRas proto-oncogene, GTPase)
- GPR161 (G protein-coupled receptor 161)
- MAPK11 (mitogen-activated protein kinase 11)
- GPR135 (G protein-coupled receptor 135)
- ACKR5 (atypical chemokine receptor 5)
- GPR107 (G protein-coupled receptor 107)
- GPR157 (G protein-coupled receptor 157)
- ROR2 (ROR family WNT receptor 2)
- MAP2K5 (mitogen-activated protein kinase kinase 5)
- PDGFRA (platelet derived growth factor receptor alpha)
- RAF1 (Raf-1 proto-oncogene, serine/threonine kinase)
- PRKCB (protein kinase C beta)
- GPR20 (G protein-coupled receptor 20)
- GPR183 (G protein-coupled receptor 183)
- MAP4 (microtubule associated protein 4)
- MAPK3 (mitogen-activated protein kinase 3)
- CALM1 (calmodulin 1)
- PDGFRB (platelet derived growth factor receptor beta)
- PRKAR2B (protein kinase cAMP-dependent type II regulatory subunit beta)
- KRAS (KRas proto-oncogene, GTPase)
- GPR21 (G protein-coupled receptor 21)
- GPR85 (G protein-coupled receptor 85)
- TIE1 (tyrosine kinase with immunoglobulin like and EGF like domains 1)
- EPHA4 (EPH receptor A4)
- KIT (KIT proto-oncogene, receptor tyrosine kinase)
- PTEN (phosphatase and tensin homolog)
- MAP9 (microtubule associated protein 9)
- CALM2 (calmodulin 2)
- EPHB4 (EPH receptor B4)
- MAPK8 (mitogen-activated protein kinase 8)
- PRKCE (protein kinase C epsilon)
- INSR (insulin receptor)
- EGFR (epidermal growth factor receptor)
- IRS2 (insulin receptor substrate 2)
- LMTK1 (lemur tail kinase 1)
- MAP7 (microtubule associated protein 7)
- MAPK1 (mitogen-activated protein kinase 1)
- GPR108 (G protein-coupled receptor 108)
- PRKACA (protein kinase cAMP-activated catalytic subunit alpha)
- IRS1 (insulin receptor substrate 1)
